# morphogenesis of a branching epithelium

Organism: Homo sapiens
Source: Harmonizome dataset GO Biological Process Annotations 2015
Set type: biological process

The process in which the anatomical structures of a branched epithelium are generated and organized. (Gene Ontology, GO_0061138)

Genes (161):
ACVR1, ADAMTS16, ADM, AGT, AREG, B4GALT1, BCL2, BMP2, BMP4, BMP7, BTRC, CCL11, CD44, CITED1, CLIC4, COL4A1, CSF1, CTNNB1, CTNNBIP1, CTSZ, CXCL12, CXCR4, DAG1, DCHS1, DDR1,
DICER1, DLG1, DLG5, DLL4, EDN1, EDNRA, EGF, ENG, EPHA2, ESR1, ETV4, EYA1, FAT4, FEM1B, FGF10, FGF2, FGF7, FGF8, FGFR1, FGFR2, FLT1, FOXA1, FOXA2, FOXC2, FOXF1,
FRS2, FZD5, GBX2, GCM1, GDF2, GDF7, GDNF, GLI2, GLI3, GNA13, GPC3, GRB2, GREM1, GZF1, HHEX, HHIP, HNF1B, HOXA11, HOXA13, HOXA5, HOXB13, HOXD11, HOXD13, HRAS, IGF1,
IHH, IL10, IL6, ILK, KDR, KRAS, LAMA1, LAMA5, LEF1, LHX1, LRP5, LRP6, MED1, MET, MKS1, MMP14, MSX2, MYC, MYCN, NCOA3, NFATC3, NFATC4, NKX2-1, NKX3-1, NOTCH1,
NOTCH4, NPNT, NRARP, NRAS, NRP1, PAK1, PAX2, PAX8, PBX1, PDGFB, PGF, PGR, PHB2, PITX2, PKD1, PKD2, PLXND1, PML, PPP1CA, PROX1, PSPN, PTCH1, PXN, RASIP1, RBM15,
RDH10, RSPO2, RSPO3, SALL1, SEMA3E, SEMA5A, SFRP1, SFRP2, SHH, SIX1, SLC12A2, SLIT2, SMAD4, SOCS3, SOX2, SOX8, SOX9, SPINT1, SRC, SRF, STK4, TBX20, TBX3, TCF21, TGFB1,
TGFBR2, TGM2, TIMELESS, VDR, VEGFA, WNT1, WNT4, WNT5A, WNT6, WNT9B, WT1

Link: http://amigo.geneontology.org/amigo/term/GO:0061138
